CREM (cAMP responsive element modulator)
Homo sapiens, ChEA3 tissue library, heart

Content: genes co-expressed with the factor in samples of this tissue

Co-expressed genes (300):
BEX4 TNNI1 IL17D GJA3 RTN4RL1 MAGEF1 TPI1 MAN1C1 IRX4 CCDC60 TLE6 WNT2 NKX2-5 BNIP3 EPHB3 MAGED2 CITED4 GATA4 MMP15 RXRG KLHDC3 NEURL2 TSPAN15 GRIA4 FAM162A
ERBB2 LBH TBX2 PDK1 VCAM1 PFKP ATP1A1 ODAM KIAA0319 ACTC1 C1QTNF4 AKAP8L IRX2-DT CRLS1 MEIS2 ALDOA SREBF2 SMTNL2 DOK4 ZSCAN1 DERL3 FGF16 ICAM4 SORCS1 USP11
IRX1 ATP1B2 MYH6 ARTN PTH1R BAMBI PLAAT1 PDXP TRPC3 SC5D BEX2 GALT HCN4 ID4 CPS1 LRRN3 FRAT1 APBB1 HMGCLL1 SH3GL3 PRDX2 NDN ADRA2B TCEAL8 RBBP7
PRDM16 EID2 NIPSNAP3A HMGN3 TSTD1 RSPH14 SEPTIN12 PRRT4 LRRN4 MASP1 ENTREP1 GNG5 TRMU BMP2 ANKRD16 ATP6V1G2 CASP9 MIF BEX3 SCMH1 EGFEM1P ID2 SMARCD3 ADGRG7 SLC30A3
TSPAN2 TAFA4 SLAIN1 MMAB CNTN5 PSAPL1 PGAM1 GATA5 TTC32 GNAS ALDH4A1 WFIKKN1 RASSF5 IRX2 BMP7 EXTL3 KLHDC2 PLD3 CLCNKB SCCPDH NAP1L3 WDR6 EMILIN2 BRAT1 PEMT
UNC5CL TMEM163 DHRS13 NUDT4 SELENOW ADGRB2 STX16-NPEPL1 AC009133.22 NT5C3B SAMD10 ATP5F1B CYFIP2 CHN1 PTH2 TSPOAP1 PDGFD IL25 SMAD6 PDK3 GPI PCDHB8 CENPVL3 FBH1 SPSB4 DACT1
LTBP1 NRXN1 PPP1R14C RCSD1 MTCH1 PNMA8A TMEM161A TSC22D1 PTOV1 LRRC24 NOD1 SNAP91 ATP1B1 COX6A1 RNF5 WNT11 REPIN1 FGF18 UBQLN2 MYL7 MYL4 HSDL1 DGCR6 SEC61A2 CCDC8
SCRN2 MAP2K4 NRSN2 MTERF2 CCR10 RIMS3 PCDHGB6 ACP6 DPCD TPM1 PGK1 CIAPIN1 AQP10 PAIP1 B4GAT1 PAQR6 MSX2 BMP5 KCNH7 LPCAT4 LYZL4 COL11A2 HACD1 NFYC OTUB1
HDAC5 SORCS3 HID1 CHDH HK1 RHBDD2 UBE2E2 PUDP EPHA8 FOXO6 ASTN1 CACNG6 ALKBH5 AMH GABBR1 TNFRSF19 RP11-217O12.1 BIK TCEAL1 BTG1 ARPC1A FGF13 PPFIA2 ARLN KLHL14
NKX2-6 REC114 GGA2 MATCAP1 CAMTA1 NAA40 OBSL1 RP1-161N10.1 ANKZF1 NUDT16L1 SH3GLB2 TMEM106C TRH SEMA6D FBN2 RASL11B ARK2C SERPINI1 NFATC2 REEP6 GSTA4 KIF26B PRKCH PABPN1 NAT14
TRIM24 ANGPT1 XPO4 RRP7BP USH1G HNRNPH2 SMS CIAO2A PCDHB10 SNTA1 COQ8B NIT1 RTL8B MIR1915HG PPP2R1A COA3 CAP2 AC007325.4 H1-10 ARF1 FBXO46 AAMP PPIC IRF2BPL TAF6L
ZNRF2 FXYD6 VWDE CDK16 ZNF692 NPRL2 RCCD1 ENDOG HSF2 CFAP20 FGFBP3 DEAF1 TRIB1 PAGR1 HABP4 C19orf81 LRFN1 ZNRF3 PBX4 ZNF775 MRPL32 CRELD1 CDK9 KCNIP4 PNMA8B
